myoblast fate commitment
Mus musculus, Gene Ontology annotations

The process in which the developmental fate of a cell becomes restricted such that it will develop into a myoblast. A myoblast is a mononucleate cell type that, by fusion with other myoblasts, gives rise to the myotubes that eventually develop into skeletal muscle fibers.

Identifier: GO:0048625
Parent terms: is a cell fate commitment; part of myoblast differentiation
Child terms with annotated genes: myoblast fate determination (1)
Aspect: biological process
Evidence codes: IMP mutant phenotype; ISO sequence orthology

Genes annotated directly (3):
- Pitx1 (paired-like homeodomain transcription factor 1): acts upstream of or within, IMP (occurs in 1st branchial arch; results in commitment to myoblast) PMID:17384148
- Epas1 (endothelial PAS domain protein 1): involved in, IMP PMID:21106753
- Tcf7l2 (transcription factor 7 like 2, T cell specific, HMG box): acts upstream of or within, IMP PMID:10937998 | involved in, ISO

Further genes annotated to more specific terms (1):
Myod1
